# Amphetamine-Related Disorders

Organism: Homo sapiens
Source: DisGeNET, all sources
Class: Mental or Behavioral Dysfunction

Score 0.3 or more (75):
- ACHE (acetylcholinesterase (Yt blood group))
- ADORA2A (adenosine A2a receptor)
- AKT1 (AKT serine/threonine kinase 1)
- AOAH (acyloxyacyl hydrolase)
- ARRB2 (arrestin beta 2)
- BDNF (brain derived neurotrophic factor)
- CDH13 (cadherin 13)
- CENPCP1 (centromere protein C pseudogene 1)
- COMT (catechol-O-methyltransferase)
- CYP2D6 (cytochrome P450 family 2 subfamily D member 6 (gene/pseudogene))
- CD55 (CD55 molecule (Cromer blood group))
- DRD1 (dopamine receptor D1)
- DRD2 (dopamine receptor D2)
- DRD3 (dopamine receptor D3)
- DRD4 (dopamine receptor D4)
- EPHX1 (epoxide hydrolase 1)
- FHIT (fragile histidine triad diadenosine triphosphatase)
- FOS (Fos proto-oncogene, AP-1 transcription factor subunit)
- GABRG2 (gamma-aminobutyric acid type A receptor subunit gamma2)
- GDNF (glial cell derived neurotrophic factor)
- GRM2 (glutamate metabotropic receptor 2)
- GSTM1 (glutathione S-transferase mu 1)
- GSTP1 (glutathione S-transferase pi 1)
- GSTT1 (glutathione S-transferase theta 1)
- NRG1 (neuregulin 1)
- HTR1B (5-hydroxytryptamine receptor 1B)
- HTR3A (5-hydroxytryptamine receptor 3A)
- HTR6 (5-hydroxytryptamine receptor 6)
- MYO5B (myosin VB)
- NOS1 (nitric oxide synthase 1)
- NPY1R (neuropeptide Y receptor Y1)
- OPRM1 (opioid receptor mu 1)
- SERPINA5 (serpin family A member 5)
- PDE4B (phosphodiesterase 4B)
- PDE4D (phosphodiesterase 4D)
- PDE6C (phosphodiesterase 6C)
- PDYN (prodynorphin)
- PLAT (plasminogen activator, tissue type)
- POU5F1 (POU class 5 homeobox 1)
- PRKG1 (protein kinase cGMP-dependent 1)
- MAP2K5 (mitogen-activated protein kinase kinase 5)
- RELA (RELA proto-oncogene, NF-kB subunit)
- SLC6A3 (solute carrier family 6 member 3)
- SLC6A4 (solute carrier family 6 member 4)
- SLC6A9 (solute carrier family 6 member 9)
- SNCA (synuclein alpha)
- PRDM2 (PR/SET domain 2)
- CUBN (cubilin)
- LARGE1 (LARGE xylosyl- and glucuronyltransferase 1)
- PICK1 (protein interacting with PRKCA 1)
- RAPGEF5 (Rap guanine nucleotide exchange factor 5)
- HS3ST4 (heparan sulfate-glucosamine 3-sulfotransferase 4)
- RALY (RALY heterogeneous nuclear ribonucleoprotein)
- ZNF423 (zinc finger protein 423)
- ASTN2 (astrotactin 2)
- ACSL6 (acyl-CoA synthetase long chain family member 6)
- FKBP15 (FKBP prolyl isomerase family member 15)
- PSD3 (pleckstrin and Sec7 domain containing 3)
- AK5 (adenylate kinase 5)
- RGS17 (regulator of G protein signaling 17)
- PCOLCE2 (procollagen C-endopeptidase enhancer 2)
- CCHCR1 (coiled-coil alpha-helical rod protein 1)
- MTARC2 (mitochondrial amidoxime reducing component 2)
- CSMD1 (CUB and Sushi multiple domains 1)
- SMYD3 (SET and MYND domain containing 3)
- MTARC1 (mitochondrial amidoxime reducing component 1)
- ZNF385D (zinc finger protein 385D)
- TRPM3 (transient receptor potential cation channel subfamily M member 3)
- DCSTAMP (dendrocyte expressed seven transmembrane protein)
- USP48 (ubiquitin specific peptidase 48)
- PROKR2 (prokineticin receptor 2)
- SGCZ (sarcoglycan zeta)
- LINGO2 (leucine rich repeat and Ig domain containing 2)
- COL28A1 (collagen type XXVIII alpha 1 chain)
- SH3RF3 (SH3 domain containing ring finger 3)

Score 0.1 to 0.3 (3):
- CTNNA2 (catenin alpha 2)
- ANKS1B (ankyrin repeat and sterile alpha motif domain containing 1B)
- AGBL4 (AGBL carboxypeptidase 4)

UMLS: C0236733
